Organism: Danio rerio
Source: Alliance of Genome Resources disease annotations
Evidence codes: IEA electronic annotation

Associated genes (10):
- emx2 (empty spiracles homeobox 2): implicated via orthology, IEA based on EMX2 (Hsa)
- ptena (phosphatase and tensin homolog A): implicated via orthology, IEA based on PTEN (Hsa)
- six3b (SIX homeobox 3b): implicated via orthology, IEA based on SIX3 (Hsa)
- foxp1a (forkhead box P1a): marker via orthology, IEA based on FOXP1 (Hsa)
- dmrta2 (DMRT like family A2): implicated via orthology, IEA based on DMRTA2 (Hsa)
- dmrta2a (DMRT like family A2a): implicated via orthology, IEA based on DMRTA2 (Hsa)
- dmrta2b (DMRT like family A2b): implicated via orthology, IEA based on DMRTA2 (Hsa)
- six3a (SIX homeobox 3a): implicated via orthology, IEA based on SIX3 (Hsa)
- ptenb (phosphatase and tensin homolog B): implicated via orthology, IEA based on PTEN (Hsa)
- foxp1b (forkhead box P1b): marker via orthology, IEA based on FOXP1 (Hsa)

Further genes annotated to more specific terms (281):
aars2, acta1a, acta1b, acta2, actb1, actb2, actc1b, actc2, acte1, adarb1a, adarb1b, adgrg1, ankle2, apc2, arf1, arf2b, arfgef2, arxa, arxb, asns, aspm, atp1a2a, atr, auts2a, b3galnt2,
b4gat1, blm, bmp4, brwd3, bub1, bub1ba, bub1bb, camsap1a, camsap1b, cars1, caska, caskb, ccdc32, cdk4, cdk5, cdk5r1a, cdk5r2a, cdk5r2b, cdk5rap2, cdk6, cenatac, cenpe, cenpf, cenpt, cep135,
cep152, cep57, cep85l, chd3, chkb, cita, ckap2l, col4a1, col4a2, copb1, copb2, cox7b, cpap, cradd, crppa, csnk1a1, csnk1da, csnk1db, csnk1e, ctnna2, ctu2, dag1, dclk2b, dhx37, diaph2,
dna2, dnmt3aa, dnmt3ab, dohh, dph1, dtymk, dync1h1, dync1i2a, dync1i2b, eftud2, eif2s3, eif4ebp1, eif5a, esco2, exoc7, fam20ca, fam20cb, fig4a, fkrp, fktn, flna, flvcr1, gemin4, gmppb, gon4la,
gon4lb, gtf3c3, hic1, hmgb3a, hmgb3b, huwe1, ier3ip1, ifng1, ifng1r, igf1, kat6a, katnb1, kcna4, kif11, kif14, kif20ba, kif20bb, kif26aa, kif26ab, kif2a, kif5c, knl1, lamb1a, lamb1b, large1,
lmnb1, lmnb2, macf1a, mad1l1, mad2l1, manf, map1b, mcph1, med17, meis2a, meis2b, mfsd2aa, mfsd2ab, mmp9, mnta, mntb, msmo1, mtor, mycn, nansa, nansb, nars1, ncapd2, ncapd3, ncaph,
nde1, ndel1a, ndel1b, nedd4l, nhej1, nos1, nos2a, nos2b, nsd1a, nsd1b, nsdhl, nsmce2, nudc, nup107, nup133, nup37, oclna, oclnb, odf2a, osgep, pafah1b1a, pafah1b1b, pcnt, pdcd6ip, phc1,
phgdh, pidd1, plaa, plekhg2, plk4, pnkp, pomgnt1, pomgnt2, pomk, pomt1, pomt2, ppil1, ppp1r15b, prune1, psat1, psmb1, ptpmt1, pus7, rab18a, rab18b, rab3gap1, rab3gap2, rad50, rbbp8, reln,
rheb, rhebl1, rpl10, rrp7a, rttn, rxylt1, sars1, sass6, si:ch211-140l13.3, si:dkeyp-115e12.6, si:dkeyp-92c9.2, slc1a4, slc25a19, slc9a6a, slc9a6b, slf2, smc5, smpd4, spop, stambpa, stambpb, stil, strada, tbc1d20, tmtc3,
tmx2a, tmx2b, tp53rk, tp73, tprkb, trappc14, trioa, triob, trip13, trmt10a, tsc1a, tsc1b, tsc2, tti1, tuba1a, tuba1b, tuba2, tuba4l, tuba5, tuba7l, tuba8l2, tuba8l3, tuba8l4, tuba8l5, tubb2,
tubb2b, tubb4ba, tubb4bb, tubb4bl, tubb5, tubg1, tubgcp2, tubgcp4, tubgcp6, ube3b, vps13a, vps13c, wars1, wdfy3, wdr4, wdr62, wdr73, wdr75, wdr81, wls, xrcc4, yipf5, yrdc, ywhae1, ywhae2,
zeb2a, zeb2b, zgc:65894, zgc:77439, zic3, znf335

Disease: complex cortical dysplasia with other brain malformations
A brain disease characterized by aberrant neuronal migration and disturbed axonal guidance resulting in variable brain malformations.
Identifier: DOID:0090131
Synonyms: CDCBM; cerebral cortical dysplasia; cerebral cortical dysplasias; Cortical Development Malformation; Cortical Dysplasia; Cortical Dysplasias
Parent terms: is a Nervous System Malformations; is a brain disease
Child terms with annotated genes: complex cortical dysplasia with other brain malformations 9 (1); complex cortical dysplasia with other brain malformations 12 (2); complex cortical dysplasia with other brain malformations 11 (2); complex cortical dysplasia with other brain malformations 10 (1); complex cortical dysplasia with other brain malformations 13 (1); complex cortical dysplasia with other brain malformations 14A (1); complex cortical dysplasia with other brain malformations 14B (1); complex cortical dysplasia with other brain malformations 15 (1); complex cortical dysplasia with other brain malformations 7 (8); complex cortical dysplasia with other brain malformations 2 (1); complex cortical dysplasia with other brain malformations 3 (1); complex cortical dysplasia with other brain malformations 5 (1); complex cortical dysplasia with other brain malformations 6 (1); complex cortical dysplasia with other brain malformations 1 (7); complex cortical dysplasia with other brain malformations 4 (1); CK syndrome (1); Malformations of Cortical Development, Group III (15); Malformations of Cortical Development, Group II (75); Malformations of Cortical Development, Group I (205)
